# Gastroduodenal Ulcer

Organism: Homo sapiens
Source: miEAA, HMDD precursor

microRNAs (2):
hsa-mir-155, hsa-mir-146b
